Gene set: LAMA84 HAEMATOPOIETIC AND LYMPHOID TISSUE
Species: Homo sapiens
Database: Enrichr library Cancer Cell Line Encyclopedia
Set type: genes highly expressed in a cancer cell line relative to other lines
Resource: https://portals.broadinstitute.org/ccle/home

Genes (302):
WT1-AS, GTPBP2, GPR34, APOBR, N4BP2L2-IT2, CACNA2D4, SLC12A6, HBE1, ADAMTS14, ROBO2, IL23R, STXBP5, P2RX7, ATF7IP2, SNX5, YPEL4, FHL3, CPA3, CISH, NIPSNAP3B, RXFP1, CHD5, CBFA2T3, LTC4S, STAT5B,
VAPA, DLK1, UTF1, FAM13A-AS1, HEPH, NXF3, MPIG6B, MS4A3, LOC100009676, LOC100507501, ZNF311, PLVAP, PIM2, AGPAT5, SCARNA17, TUBAL3, HBBP1, CD80, MEX3B, TIPE2, LOC283588, HPSE2, ESYT1, MTO1, SAMSN1,
PICALM, KLF1, LOC100506374, INPP5J, N4BP2L1, ISM1, R3HDM4, BIN2, OSCAR, KIF21B, MS4A6A, CLIC2, HBG2, RUNX1, STAR, ITGA2B, FBXO7, STX11, GAB2, LOC100505668, LDB2, APOL4, UBR2, IL3RA, PKLR,
PNPLA1, CPED1, SLC13A3, HDC, KRT2, DMTN, HEMGN, TBX18, KPNA5, DCP1A, MAGEB18, CLCA1, MORC3, ARL15, TFR2, ITGAX, MYO18B, LOC286367, IGF1, CST7, CA1, ZNF563, TLR8-AS1, LOC401320, LOC100507311,
SACK1A, GATA1, CEP120, CRADD, WT1, FAM30A, CSF2RB, CD300A, SLC39A3, PIM1, SYNE3, THEMIS2, LOC100130992, CR1L, ITGB1BP2, HPGDS, TESPA1, SLC18A2, LATS1, TUBB1, FUT1, SLC11A1, CD3D, ZUP1, KSR1,
USP44, ANKRD55, CYSLTR2, PLCL1, ENPP3, PPDPFL, KEL, PPBP, PRKCB, TRDC, SREK1IP1, NLRP12, FCER1A, LOC728084, NTRK1, NFE2, EPB42, FGF17, LPAR5, SIGLEC5, LOC339524, TBPL1, IL40, ST3GAL4, ADAT2,
GRIK5, AFP, LOC100131096, MAN2A2, VCPIP1, NFATC3, CD69, H2BC10, TBXA2R, CPZ, ENTHD1, ATP7B, CLINT1, ST3GAL2, TMEM74B, ACSM3, TPSAB1, LOC100505875, GMPR, LOC100129196, LOC728606, ESR2, PTGIR, ERI1, CKM,
SIGLEC6, WNT11, IK, CCL23, GFI1B, NLK, APOC1, LOC728723, ELP3, PTPRH, LAT, TYROBP, COLQ, ICAM5, DDO, PCNP, TCN1, CFAP161, GRAP2, SELP, CRISP2, LCP2, GP6, LPAL2, LOC219731,
C6orf163, RFESD, STAT5A, SPX, PTGER3, SLC25A21, SYCP2L, SUCNR1, GLP1R, ZBTB11, APLNR, UBASH3A, GATA2, CECR2, SLC6A19, DIAPH1, PRR9, LOC100506405, H2BC8, MED23, CFP, CR1, ATP6V0A2, ITGAM, TAS2R5,
GCSAML, TAL1, GBGT1, LDB1, MS4A2, DOK2, NATD1, ZNF391, HCG11, ACSM1, PLA2G6, LEPR, ZNF792, SENP6, ANK1, PPHLN1, LYL1, TRDN, TMEM242, RHAG, VWDE, HMBS, EMID1, GAB3, ADGRE2,
CATSPER1, KCNK5, NEO1, ZNF276, ERVFRD-1, H2BC3, OSM, STON2, HSH2D, H4C2, MYO16, CATSPER2, CST9L, UBAC1, PRF1, PRG2, LOC100506882, TREML2, LOC731424, PHF7, IL10RA, ST6GALNAC1, BSDC1, MLC1, YOD1,
AMHR2, TPSG1, FPR3, ICAM4, TM6SF1, LOC284804, COLGALT2, CYP7A1, SPN, FCGR2B, TESMIN, LOC643201, CD33, LOC731779, LOC339975, HSPA6, STK11, SENP7, CHAC1, MYL4, LOC100507039, RRN3P2, FAM162B, RANBP9, LOC100128071,
NUDT4, H2AC17
